MGI Mammalian Phenotype 2017
Organism: Mus musculus
Source: Enrichr
Each entry lists genes associated with a phenotype.

MP:0010476 coronary fistula: Dync2h1, Hectd1, Sufu, Gpc3
MP:0010484 bicuspid aortic valve: Wrn, Nos3, Gata5, Hoxa1, Matr3, Nkx2-5, Klf3
MP:0010485 aortic arch hypoplasia: Cxcr4, Slit2, Matr3
MP:0010487 abnormal right subclavian artery morphology: Dnah5, Lama5, Foxh1, Cfc1
MP:0010499 abnormal ventricle myocardium morphology: Hgsnat, Nipbl, Pikfyve, Nprl3, Opa3, Foxm1, Klf3
MP:0010500 myocardium hypoplasia: Wt1, Kif3a, Ep300, Tdg
MP:0010502 ventricle myocardium hypoplasia: Fendrr, Myl7, Fbln1, Tgfbr3
MP:0010505 abnormal T wave: Dsp, Kcne3, Kcnq1, Scn5a, Hcn3
MP:0010506 prolonged RR interval: Lmna, Kl, Dsp, Uhrf2, Tnfrsf17, Gla, Cacna1d, Smad7
MP:0010511 shortened PR interval: Ghrhr, Gjd3, Sycp3, Cldn19, Sorbs2, Phf19, Tbx3, Hnrnpa1
MP:0010520 sinoatrial block: Des, Lmna, Hcn1, Tbx5, Nkx2-5
MP:0010522 calcified aorta: Lmna, Galnt3, Ank
MP:0010537 tumor regression: Id1, Cav2, Tnfrsf1a
MP:0010540 long stride length: Apc2, Dmrt3, Kcna2, Cend1, Bicd2, Snca
MP:0010541 aorta hypoplasia: Hectd1, Invs, Foxj1, Dnm2
MP:0010545 abnormal heart layer morphology: Abi1, Alpk3, Tmem100
MP:0010557 dilated pulmonary artery: Ntf3, Ptk7, Nkx2-5
MP:0010559 heart block: Gjc1, Dmpk, Sh3tc2, Nrcam, Cacna1d, Nkx2-5
MP:0010563 increased heart right ventricle size: Igf2r, Ntf3, Ndufs6, Hif3a, Baz1b, Ldb3, Klf3
MP:0010570 prolonged ST segment: Iah1, Laptm4a, Dennd2c, Carf
MP:0010572 persistent right dorsal aorta: Ednra, Sox4, Ece1, Pax3, Vegfa, Tfap2a
MP:0010580 decreased heart left ventricle size: Mybbp1a, Gbe1, Dusp8
MP:0010585 abnormal conotruncal ridge morphology: Sox4, Rxra, Hhex, Tll1, Gata4, Fgfr2
MP:0010591 enlarged aortic valve: Efnb2, Egr2, Adam17, Hras, Hbegf
MP:0010600 enlarged pulmonary valve: Efnb2, Adam17, Smad6
MP:0010601 thick pulmonary valve: Gja1, Adam17, Hey2, Plce1, Ackr3, Gata4, Zfpm2
MP:0010605 thick pulmonary valve cusps: Egr2, Adam19, Tgfb2, Adam17, Ntf3
MP:0005134 decreased thyroid-stimulating hormone level: Sox3, Med1, Sox2, Gabrb1, Zfhx3, Lhx4, Lhx3, Insm1
MP:0010617 thick mitral valve cusps: Efna1, Efnb2, Hey2, Cxcr4, Dchs1, Dock1
MP:0010639 altered tumor pathology: THUMPD3-AS1, Apc, Mir21a, Cav2, Idh2, Loxl2, Cygb
MP:0010640 ventricular myocardium compact layer hypoplasia: Flrt2, Xirp2, Zfpm2
MP:0010642 absent third pharyngeal arch: Tbx1, Rdh10, Prdm1, Hif1a
MP:0010656 thick myocardium: Pkd1, Aldh1a2, Fn1, Tsc2, Hsd17b7
MP:0010662 abnormal intersomitic artery morphology: Rasa1, Krit1, Tbx6
MP:0010668 abnormal hepatic portal vein morphology: Lefty2, Lefty1, Pitx2
MP:0010678 abnormal skin adnexa morphology: Enpp1, Lrig1, Gsdma3
MP:0010681 abnormal hair follicle bulb morphology: Scd1, C8ORF44-SGK3, Foxn1
MP:0010688 hair follicle outer rooth sheath hyperplasia: Dsg4, Bmp7, Aars1
MP:0010695 abnormal blood pressure regulation: Cd36, Pdlim5, Asb4, Klf3
MP:0010698 abnormal impulsive behavior control: Snap25, Ptger1, Per1, Disc1, Jakmip1, Elfn1, Zfp521
